Organism: Dictyostelium discoideum
Source: Gene Ontology annotations
Aspect: biological process
Evidence codes: IBA biological aspect of ancestor; IEA electronic annotation; IMP mutant phenotype; ISS sequence or structural similarity

Genes annotated directly (5):
- tcf25 (Nulp1-type basic helix-loop-helix domain-containing protein): acts upstream of or within, ISS
- med7 (hypothetical protein): acts upstream of or within, ISS
- rblA (Rb-like protein): acts upstream of or within, IMP PMID:16495312
- mybA (myb domain-containing protein): acts upstream of or within, IMP PMID:9334183
- spt5 (transcription initiation factor Spt5): acts upstream of or within, ISS

Genes annotated directly: involved in, IBA (17):
DDB_G0275433, DDB_G0277341, DDB_G0280261, tupA, gtaQ, gtaX, DDB_G0288747, DDB_G0284289, rmp, DDB_G0293590, DDB_G0282385, DDB_G0293562, DDB_G0267732, gtaT, DDB_G0281045, DDB_G0286805, mybS

Genes annotated directly: involved in, IEA (4):
DDB_G0285389, DDB_G0283793, dr1, DDB_G0277543

GO term: negative regulation of transcription by RNA polymerase II
Any process that stops, prevents, or reduces the frequency, rate or extent of transcription mediated by RNA polymerase II.
Identifier: GO:0000122
Synonyms: down regulation of transcription from RNA polymerase II promoter; down-regulation of transcription from RNA polymerase II promoter; downregulation of transcription from RNA polymerase II promoter; inhibition of transcription from RNA polymerase II promoter; negative regulation of transcription from Pol II promoter; negative regulation of transcription from RNA polymerase II promoter
Parent terms: is a regulation of transcription by RNA polymerase II; is a negative regulation of DNA-templated transcription
Regulates: negatively regulates transcription by RNA polymerase II
